Organism: Rattus norvegicus
Source: Gene Ontology annotations
Aspect: biological process
Evidence codes: IBA biological aspect of ancestor; IEA electronic annotation; ISO sequence orthology

Genes annotated directly (5):
- Pex13 (peroxisomal biogenesis factor 13): involved in, IEA; ISO
- Pex14 (peroxisomal biogenesis factor 14): involved in, IEA; ISO
- Pex5 (peroxisomal biogenesis factor 5): involved in, IBA; ISO
- Pex5l (peroxisomal biogenesis factor 5-like): involved in, IBA
- Pex6 (peroxisomal biogenesis factor 6): involved in, IEA; ISO

GO term: protein import into peroxisome matrix, translocation
The process in which proteins are moved across the peroxisomal membrane into the matrix. It is likely that the peroxisome targeting sequence receptor remains associated with cargo proteins during translocation.
Identifier: GO:0016561
Synonyms: peroxisome matrix protein import, translocation; protein translocation during peroxisome matrix protein import; protein translocation during protein import into peroxisome matrix; protein translocation during protein transport into peroxisome matrix; protein transport into peroxisome matrix, translocation
Parent terms: is a intracellular protein transmembrane transport; part of protein import into peroxisome matrix
